Organism: Homo sapiens
Source: Harmonizome dataset GAD Gene-Disease Associations
Set type: disease
Association: gene-disease associations curated from genetic association studies
Measurement: genetic association by data aggregation from genome-wide association and other genetic association studies

Genes (14):
C3 GSTP1 HFE HLA-DQB1 HLA-DRB1 HMOX1 IL10RA LTA MPO NOS2 SOD2 TGFB1 TNF TNFRSF1A

Set: cirrhosis
